misaligned sternebrae
Mus musculus, Mouse Genome Informatics, Mammalian Phenotype annotations of single-gene genotypes

abnormal alignment of the sternebrae along the ventral midline

Identifier: MP:0012285
Synonyms: malaligned sternebrae; malpositioned sternebrae
Parent terms: is a abnormal sternebra morphology

Genes whose perturbation gives this phenotype (5):
- Cplane1 (ciliogenesis and planar polarity effector 1): Cplane1<b2b012Clo>/Cplane1<b2b012Clo> PMID:25877302
- Hoxb2 (homeobox B2): Hoxb2<tm1Mrc>/Hoxb2<tm1Mrc> PMID:9012503; Hoxb2<tm1Mrc>/Hoxb2<+> PMID:9012503
- Ift27 (intraflagellar transport 27): Ift27<tm1b(EUCOMM)Hmgu>/Ift27<tm1b(EUCOMM)Hmgu> PMID:25446516
- Pcnt (pericentrin (kendrin)): Pcnt<Gt(RRU388)Byg>/Pcnt<Gt(RRU388)Byg> PMID:25220058
- Prickle1 (prickle planar cell polarity protein 1): Prickle1<tm1.2Asw>/Prickle1<tm1.2Asw> PMID:25190059
